Set: positive regulation of growth rate (GO:0040010)
Species: Caenorhabditis elegans
Database: WormEnrichr library GO Biological Process AutoRIF Predicted zscore
Set type: genes predicted for the term from their co-expression with genes already linked to it

Genes (200):
aakg-1, aakg-4, acl-12, acs-17, acy-4, adah-1, akt-2, azin-1, B0303.11, B0403.3, B0462.5, B0546.3, brp-1, C06B3.6, C07E3.3, C08F11.13, C18B12.4, C32F10.4, C34F6.10, C44H9.5, C49A9.6, C50D2.7, camt-1, catp-7, CC8.2,
ccg-1, cebp-1, ced-1, cest-26, clp-4, crim-1, cup-16, cyp-13A5, cyp-33C7, cyp-34A5, D2030.2, dhs-2, dlhd-1, dlk-1, dnj-13, drh-2, efk-1, egl-4, egl-44, egl-8, F11A5.9, F17C11.11, F18G5.6, F19B2.5, F21A3.11,
F21C10.10, F25E5.8, F26A3.4, F26F12.3, F28C1.3, F31F7.1, F32B5.6, F36F2.2, F37A8.5, F37C4.5, F40A3.1, F40F8.5, F41C3.2, F42C5.4, F42G2.2, F42G2.5, F43C11.7, F45D3.4, F46G10.2, F47B8.2, F54F7.2, F56H9.2, faah-2, fat-2, fat-5,
fat-6, fbxa-189, fbxl-1, frm-10, frm-7, fshr-1, ftn-1, glc-1, gon-2, H10D12.2, hif-1, hil-1, hir-1, hpo-15, hsp-110, hsp-16.11, hsp-16.41, hsp-16.48, hsp-16.49, hsp-43, igeg-1, ipla-2, ipla-7, K02A6.3, K02D10.1,
kcc-2, kgb-2, klf-1, kpc-1, lact-2, lact-4, let-23, lgmn-1, lpin-1, lro-1, M01H9.3, mab-31, mak-1, math-27, mboa-2, mef-2, mfsc-1, mml-1, mnk-1, nceh-1, ncr-1, nhr-105, nhr-126, nhr-130, nhr-18,
nhr-27, nhr-5, nhr-88, nhx-4, npr-28, nurf-1, nxf-1, oga-1, par-1, pde-2, pek-1, pgp-11, pmt-1, pod-2, ppm-2, pqm-1, prk-1, psd-1, ptr-22, ptr-8, R05G6.10, R107.5, R10E8.8, R11F4.1, rskn-2,
scp-1, scrm-1, siah-1, skn-1, sma-10, sod-4, spl-3, spp-10, stdh-1, str-176, swt-1, T01E8.1, T19D12.2, T19D12.6, T27F6.8, tbb-6, tbc-14, tent-5, tpra-1, tps-1, tps-2, ttll-12, ttr-25, ttr-5, txt-19,
ubc-8, unc-23, unk-1, vhp-1, vps-32.1, W03D2.6, W09D10.4, Y22D7AL.15, Y32B12C.5, Y43F8B.2, Y44A6C.1, Y47G6A.5, Y4C6B.2, Y4C6B.3, Y51A2D.13, Y54G2A.11, Y6E2A.4, Y70G10A.3, Y71G10AR.4, ZC443.3, ZK1055.6, ZK1290.13, ZK1290.5, ZK470.2, zmp-4
